Organism: Homo sapiens
Source: miEAA, miRTarBase mature

microRNAs (156):
hsa-miR-520e-3p, hsa-miR-539-5p, hsa-miR-520b-3p, hsa-miR-106a-5p, hsa-miR-520c-3p, hsa-miR-302b-3p, hsa-miR-302d-3p, hsa-miR-5582-5p, hsa-miR-1262, hsa-miR-6512-3p, hsa-miR-4673, hsa-miR-887-5p, hsa-miR-4778-3p, hsa-miR-4701-3p, hsa-miR-129-1-3p, hsa-miR-4659a-3p, hsa-miR-6780a-5p, hsa-miR-32-5p, hsa-miR-3681-3p, hsa-miR-6083, hsa-miR-128-3p, hsa-miR-106b-5p, hsa-miR-766-3p, hsa-miR-93-5p, hsa-miR-500a-5p,
hsa-miR-3159, hsa-miR-6776-5p, hsa-miR-5693, hsa-miR-6788-5p, hsa-miR-519c-3p, hsa-miR-25-3p, hsa-miR-6830-3p, hsa-miR-6736-5p, hsa-miR-4295, hsa-miR-6875-3p, hsa-miR-2113, hsa-miR-6785-5p, hsa-miR-6895-5p, hsa-miR-527, hsa-miR-4279, hsa-miR-200b-3p, hsa-miR-372-3p, hsa-miR-6715b-5p, hsa-miR-4793-3p, hsa-miR-192-5p, hsa-miR-30c-1-3p, hsa-miR-4722-5p, hsa-miR-520d-3p, hsa-miR-301b-3p, hsa-miR-3132,
hsa-miR-1237-3p, hsa-miR-4719, hsa-miR-1827, hsa-miR-1972, hsa-miR-6501-3p, hsa-miR-24-3p, hsa-miR-1305, hsa-miR-4717-3p, hsa-miR-205-5p, hsa-miR-6779-3p, hsa-miR-4687-5p, hsa-miR-508-5p, hsa-miR-17-5p, hsa-miR-511-5p, hsa-miR-500a-3p, hsa-miR-130b-3p, hsa-miR-1273h-5p, hsa-miR-520g-3p, hsa-miR-302e, hsa-miR-302c-3p, hsa-miR-19a-3p, hsa-miR-197-5p, hsa-miR-511-3p, hsa-miR-767-5p, hsa-miR-367-3p,
hsa-miR-363-3p, hsa-miR-302a-3p, hsa-miR-627-3p, hsa-miR-149-3p, hsa-miR-20a-5p, hsa-miR-130a-3p, hsa-miR-3689c, hsa-miR-3177-5p, hsa-miR-6868-3p, hsa-miR-450a-1-3p, hsa-miR-6861-5p, hsa-miR-20b-5p, hsa-miR-520h, hsa-miR-4728-5p, hsa-miR-4768-3p, hsa-miR-583, hsa-miR-5571-5p, hsa-miR-940, hsa-miR-130b-5p, hsa-miR-6893-5p, hsa-miR-6740-3p, hsa-miR-30b-3p, hsa-miR-4645-5p, hsa-miR-7977, hsa-miR-518a-5p,
hsa-miR-3666, hsa-miR-7160-5p, hsa-miR-1248, hsa-miR-4269, hsa-miR-200c-3p, hsa-miR-500b-5p, hsa-miR-483-3p, hsa-miR-520a-3p, hsa-miR-4311, hsa-miR-1276, hsa-miR-7703, hsa-miR-3689a-3p, hsa-miR-6509-3p, hsa-miR-7106-5p, hsa-miR-362-5p, hsa-miR-129-2-3p, hsa-miR-30c-2-3p, hsa-miR-6779-5p, hsa-miR-4753-3p, hsa-miR-5193, hsa-miR-6799-5p, hsa-miR-301a-3p, hsa-miR-3122, hsa-miR-661, hsa-miR-6808-5p,
hsa-miR-6883-5p, hsa-miR-519b-3p, hsa-miR-429, hsa-miR-526b-3p, hsa-miR-6849-3p, hsa-miR-5010-3p, hsa-miR-519d-3p, hsa-miR-6513-5p, hsa-miR-519a-3p, hsa-miR-4284, hsa-miR-4649-3p, hsa-miR-1229-5p, hsa-miR-216a-3p, hsa-miR-6720-5p, hsa-miR-224-5p, hsa-miR-452-3p, hsa-miR-665, hsa-miR-3913-5p, hsa-miR-19b-3p, hsa-miR-942-5p, hsa-miR-6809-3p, hsa-miR-660-3p, hsa-miR-454-3p, hsa-miR-6742-3p, hsa-miR-4659b-3p,
hsa-miR-92b-3p, hsa-miR-7151-5p, hsa-miR-3689b-3p, hsa-miR-373-3p, hsa-miR-181a-2-3p, hsa-miR-92a-3p

microRNA set: PRRG4
